# transforming growth factor beta receptor activity, type I (GO:0005025)

Organism: Mus musculus
Source: miEAA, GO Annotations indirect mature

microRNAs (14):
mmu-miR-324-3p, mmu-miR-297a-5p, mmu-miR-425-5p, mmu-miR-26a-5p, mmu-miR-503-5p, mmu-miR-27a-3p, mmu-miR-340-5p, mmu-miR-541-5p, mmu-miR-7b-5p, mmu-miR-301b-3p, mmu-miR-122-5p, mmu-let-7b-5p, mmu-miR-15a-5p, mmu-miR-140-5p
